Cardellina pusilla: curated Gene Ontology annotations
Source: UniProt-GOA
Evidence codes: ISS sequence or structural similarity

absorption of visible light (biological process, GO:0016038)
- SWS1 (G-protein coupled receptors family 1 profile domain-containing protein): involved in, ISS
- SWS2 (G-protein coupled receptors family 1 profile domain-containing protein): involved in, ISS
